Gene list: PLCPRF5
Species: Homo sapiens
Database: Harmonizome dataset DepMap CRISPR Gene Dependency
Link: https://depmap.org/portal/cell_line/ACH-001318
Set type: cell line
Association: gene-cell line associations by sensitivity of cell line to gene knockdown
Measurement: relative cell proliferation

Genes (379):
ONECUT1, SLC1A6, HKDC1, POMK, ZNF100, TBL1X, PITPNB, DUSP1, SLC2A11, CLEC17A, CASP14, SPINK7, PDLIM7, LHX8, TACC1, KDM6A, CCL21, SPATA31F1, GLI2, HTR3D, RPGRIP1, BAMBI, SMARCA2, RASSF2, PLA2G4E,
WFIKKN2, DHRS7B, TNK2, ADGRG1, CYP4F3, TNNT1, SYT11, ESRP2, PLAC8L1, C1orf87, CYP4F22, DLG3, CAPN6, OGDHL, MRGPRX1, CLCA4, PCBD1, ZNF493, PARP9, CYP8B1, POU5F1, ADAM2, SLFN12, MARCO, HNF1A,
A1CF, PTGER3, VPS37C, SYCP3, PHF3, OR10H5, OR7C2, COL23A1, ZNF318, ANK1, ERLIN2, CCNJL, IL21R, BPIFA3, BAG6, RBM23, CDC42BPG, KRT23, SALL4, SLAMF9, SLC7A14, SVEP1, CHRNA6, SLC9A5, OR5B17,
C10orf53, AP3M2, PKHD1, CIMIP5, GPT2, CYP4F11, TMEM132A, CDH23, NAP1L5, TCHHL1, PRSS3, UCP1, NCOA5, ZNF208, ZYG11B, RTL5, KIF24, SP2, SPATA31G1, LHX1, ZNF638, GPR45, CFAP157, ZNF333, KLF7,
OR11H4, OR5B12, UNC45B, PROM2, RPE65, NPFFR1, FKBP8, LIN28B, CSNK2A2, PPP2R5B, CIART, UNC13D, SCARB2, GBP5, RNF5, RXRG, CLPS, RGL2, CBX4, SHMT1, POTEC, CPNE6, FIBIN, DBI, REM2,
SLC7A8, ZC3H4, IL36R, DEFB116, RPUSD3, MYBPH, PLPP3, ZNF114, CPA6, WBP4, GPR63, ADPRH, REM1, CA11, HOMEZ, CGGBP1, RBPJL, NTRK2, FCRL3, GCNT4, STARD8, ITGA6, CLEC18B, PDZD11, OR7C1,
SLC20A2, RTN1, ARID4A, AMER3, MGA, HTR1F, HCK, ELMOD3, OR1Q1, THAP8, PXDNL, KDM5C, NCOA6, ATG2A, FBXW7, THSD4, PTP4A1, RRAS, ADGRG3, HSPB3, HNF1B, RAB11FIP4, OR4K13, RIPOR2, LY6G6C,
MEPE, UBE2L6, RNF31, SNX14, DKK4, ANKRD39, MYL5, SORL1, OR10Q1, SLC35G3, RCVRN, CNTNAP2, NKAPL, NOXA1, MIGA1, RNF181, DMAC1, ARHGAP21, CDK13, ANKRD31, MYO1A, SIRT5, HPS1, TM4SF1, MAGEH1,
PCGF6, CFAP206, CYP4F2, NUTM2G, TENT5B, PIGO, UPRT, PIGR, CYP4F12, TCF19, OR51Q1, ZNF622, EMID1, H3-5, ZNF843, PSAPL1, TMED5, ANKRD23, IKBKB, GANC, GBP3, MPPE1, NLGN3, ZNF326, MTMR12,
SHC1, ZNF98, SLC22A6, HADHA, C1QTNF4, DCST2, IDO1, MAP4K4, CRIM1, MDP1, CCDC87, OR10R2, INO80E, FAM219A, PABPC3, ARHGAP22, SEZ6, ENC1, ATP13A4, MAP2, OR52N2, ABCA4, INSC, CELF3, GDF2,
GGCT, CTXN3, NRDC, LETM2, ABCC5, PPIAL4G, KRT10, TCF7L1, MINK1, PGLYRP2, MACIR, ITGAM, RABEP2, ASB12, GMPR2, SFXN5, COL24A1, RNF11, STAR, CIMAP2, TBC1D28, ABHD4, ARSL, AMBP, GDNF,
OR10H1, ABAT, LRRC8B, ARPP19, RBM20, SUSD4, ICOSLG, SLC25A28, ATPAF1, ZBTB3, RAB13, ADRB3, LIG3, OSBPL9, MRPL2, NDUFB5, SLC16A12, MCOLN2, BRWD3, WDR45, EGFR, CDC50A, TICAM1, OR7G1, SFTPD,
GPBP1L1, AQP10, EPHA10, CNNM4, TPBG, TLDC2, PRXL2A, NECTIN4, ARHGAP29, ABCA12, PSMB11, COLGALT1, S100A1, SPNS1, ACOX1, RNF40, ALG5, CEBPD, MOG, GRSF1, DTD2, PLIN4, KLHDC9, ZMYM3, RTN4RL2,
POLB, KRT32, DENND2A, NBPF3, SMUG1, SQSTM1, RASAL3, SPG21, SLC33A1, CORO1C, NHLH1, DIRAS3, RAD54L2, CCDC190, EHD1, CERT1, FJX1, FAHD2A, APIP, TBC1D9B, USP18, SLC22A9, HPS5, LDLRAD1, FHL2,
VOPP1, SLCO2A1, ANTXRL, XAF1, PLPP5, DNMT3B, TFPT, SLAMF7, HJV, LHX4, PIN4, SNX18, GLDN, CD37, MXRA7, FAM181A, CFAP52, PEX19, HBEGF, VPS26A, DPEP3, DPH7, ADH5, DMRTA2, ARMC5,
MT3, ZBTB10, NDUFA10, NMU
